Organism: Homo sapiens
Source: Harmonizome dataset GeneRIF Biological Term Annotations
Set type: biological term
Association: gene-biological term associations from literature-supported statements describing functions of genes
Measurement: association by literature curation

Genes (8):
H3C14 HR JMJD1C JMJD6 KDM6A KMT2C PAXIP1 PHF8

Gene set: jmjc
